microRNA set: ANXA11
Species: Homo sapiens
Database: miEAA, NPInter precursor

microRNAs (3):
hsa-mir-1301, hsa-mir-32, hsa-mir-320a
